# mitochondrial tRNA 3'-end processing

Organism: Drosophila melanogaster
Source: Gene Ontology annotations
Aspect: biological process
Evidence codes: IBA biological aspect of ancestor; IMP mutant phenotype; ISS sequence or structural similarity

The process in which the 3' end of a pre-tRNA molecule is converted to that of a mature tRNA in the mitochondrion.

Genes annotated directly (2):
- CG2100 (uncharacterized protein): involved in, ISS; IBA
- RNaseZ (Ribonuclease Z): involved in, IMP PMID:26553808; IMP (part of mitochondrial polycistronic RNA processing) PMID:34199774; IBA

Identifier: GO:1990180
Synonyms: tRNA 3' processing in mitochondria; tRNA 3' processing in mitochondrion; tRNA 3'-end processing in mitochondria
Parent terms: is a mitochondrial RNA 3'-end processing; is a tRNA 3'-end processing; is a mitochondrial tRNA processing
